# carbamazepine

Organism: Homo sapiens
Source: DrugCentral

Targets (12):
- CHRNA2 (cholinergic receptor nicotinic alpha 2 subunit): pIC50 4.31; ion channel
- SCN9A (sodium voltage-gated channel alpha subunit 9): blocker; mechanism of action; pIC50 4.66; ion channel
- CHRNB4 (cholinergic receptor nicotinic beta 4 subunit): pIC50 4.31; ion channel
- HRH1 (histamine receptor H1): pKi 4.125; gpcr
- GABRB2 (gamma-aminobutyric acid type A receptor subunit beta2): ion channel
- GABRA1 (gamma-aminobutyric acid type A receptor subunit alpha1): ion channel
- FZD8 (frizzled class receptor 8): allosteric modulator; pKd 4.77; gpcr
- SCN4A (sodium voltage-gated channel alpha subunit 4): blocker; mechanism of action; pKi 4.28; ion channel
- GABRG2 (gamma-aminobutyric acid type A receptor subunit gamma2): ion channel
- NR1I2 (nuclear receptor subfamily 1 group I member 2): nuclear hormone receptor
- SLC6A4 (solute carrier family 6 member 4): pKd 4.495; transporter
- SCN5A (sodium voltage-gated channel alpha subunit 5): blocker; mechanism of action; ion channel
